Organism: Homo sapiens
Source: Enrichr library DepMap CRISPR GeneDependency CellLines 2023
Set type: genes whose CRISPR knockout reduces the fitness of a cancer cell line
Resource: https://depmap.org/

Genes (423):
ACSL3, ACTR5, ADAT2, ADSS2, AGAP9, AIFM1, AKT1, ALDH18A1, AMBRA1, AMY2A, ANKRD49, APC, APEX2, AQP7, ARF1, ARHGAP11A, ARHGEF7, ARID2, ARPC2, ASCC3, ASNS, ATF7, ATG9A, ATIC, ATMIN,
ATP5MG, ATP5PF, ATXN10, BAP1, BARD1, BCAR1, BORCS8, BRAT1, BRCA1, BRI3, BTAF1, C3orf38, C9orf78, CA5A, CAD, CAMLG, CAND1, CCDC6, CD2BP2, CDC25A, CDC25B, CDK6, CDS2, CEP97, CHD1,
CHMP1A, CHTF8, CIP2A, CIT, CMIP, CNN2, CNOT11, CNOT2, CNOT9, COASY, COG4, CRAMP1, CRYGD, CSH2, CTAGE9, CTBP2, CTC1, CTDNEP1, CWC25, CYB5B, CYFIP1, DCTN1, DDN, DDX1, DDX28,
DIAPH3, DICER1, DNAJA1, DNAJB6, DOCK5, DPH1, DPH2, DPH6, DPM1, DPM2, DPM3, DPY19L2, DPY30, DSCC1, E2F1, EAF1, EARS2, EDC4, EEFSEC, EHMT2, ELMO2, ELOF1, EMC1, EMC4, EMC6,
ENO1, EPOP, ERAL1, EXOC7, FAAP20, FAM50A, FAM91A1, FASN, FBLIM1, FBXO42, FEM1C, FGFR1OP2, FLCN, FLI1, FLII, FOSL1, FOXK1, FOXM1, FPGS, FRG2C, GANAB, GCN1, GET1, GET4, GFM1,
GGNBP2, GIMAP1, GMNN, GNAQ, GNB1, GOLGA6D, GOLGA8M, GOLT1B, GON4L, GPI, GPIHBP1, GSDMA, GTF3C6, H1-7, H3-4, HAPLN2, HK2, HNRNPA1, HNRNPR, HSD17B10, HSF1, HUS1, ICE2, ID1, IDH3A,
ILK, IMMT, IMPDH1, IMPDH2, INTS13, INTS14, ITGAV, ITGB5, JAZF1, JUN, JUNB, KAT2A, KATNB1, KEAP1, KIF14, KIF18B, KLF5, KNTC1, KRAS, KRT33A, KRTAP10-9, KRTAP17-1, KRTAP5-3, LAMTOR4, LARS2,
LEMD2, LENG8, LIG1, LSM12, LSM14A, MAEA, MAP1LC3B, MAPK1, MAPKAP1, MARCHF9, MARK2, MDC1, MEAF6, MED10, MED15, MED16, MED19, MED23, MED24, MED25, MED7, MEMO1, METTL1, MICOS10, MIOS,
MMGT1, MOGS, MON2, MPRIP, MRE11, MRGPRX3, MRPL12, MRPL14, MRPL16, MRPL18, MRPL19, MRPL20, MRPL23, MRPL24, MRPL28, MRPL3, MRPL46, MRPL54, MRPL9, MRPS15, MRPS18B, MRPS25, MRPS31, MRPS35, MRPS7,
MSL1, MTIF2, MTRF1L, MUS81, MXRA7, MYBL2, NAA35, NAF1, NAMPT, NASP, NBN, NCKAP1, NDE1, NFATC2IP, NFIA, NIPBL, NOSIP, NR2C2AP, NSMCE1, NSMCE4A, NUP58, NUTM2A, NXT1, OR1E2, OR2L5,
OR4C46, ORC3, OST4, P2RY2, PABIR1, PABPC4, PAIP1, PARS2, PAXIP1, PBRM1, PDCL, PDZK1IP1, PFAS, PGM3, PGPEP1, PHF12, PI4KB, PIK3CB, PLEKHN1, PMM2, PMVK, PNISR, PNKP, POLR1G, POLR3D,
POT1, PRAMEF18, PRAMEF20, PRCC, PRORP, PSTK, PTBP1, PTCD1, PTK2, PTPN1, PTRH1, PTTG1, PXN, QRSL1, RAB10, RAB5C, RAB6A, RAB7A, RAD54L, RAF1, RANBP1, RANBP3, RARS2, RBM10, RBM33,
RBSN, RELA, REV3L, RFC1, RHPN1, RICTOR, RMI2, RNF123, RNF168, RPIA, RPL41, RPRD1B, RRAGA, RSPH9, RTRAF, SAMD4B, SAP130, SCYL1, SDHB, SEC62, SEPHS2, SETDB1, SFR1, SFTA2, SHOC2,
SLC20A1, SLC25A22, SLC2A1, SLMAP, SLX9, SMIM3, SMS, SNRNP48, SOWAHC, SOX7, SP1, SPECC1L, SREBF1, SRRM2, SSBP1, SSBP3, STAG2, STAMBP, STARD7, STK11, STN1, STT3A, SUZ12, SYNCRIP, TADA1,
TADA3, TAF11, TAF13, TAF1D, TAF4, TAF5L, TAF6L, TAFAZZIN, TAPT1, TCERG1, TEFM, TEN1, TFAP4, TIMM8A, TIPRL, TKT, TLN1, TNPO1, TOR2A, TOX4, TP73, TPRKB, TRAPPC13, TRAPPC2L, TRIM11,
TRIM28, TRMT10C, TRMT61A, TSEN34, TSFM, TSLIG3B, TUBB4B, TWNK, TYRO3, UBA5, UBAP2L, UBE2H, UBE2R2, UBIAD1, UFM1, UMPS, USE1, USF2, USP14, USP17L13, USP18, UTP14A, VCL, VMA21, VPS16,
VPS29, VPS39, VPS45, VPS4A, VPS52, VPS53, VPS54, VTI1B, WDR26, WDR59, WDR73, XRCC2, YEATS2, YME1L1, ZC3H13, ZC3H3, ZEB1, ZFP36L2, ZMYND8, ZNF217, ZNF468, ZNF593, ZRANB2

Gene list: Hs 766T
